cellulose synthase complex
Arabidopsis thaliana, Gene Ontology annotations

A large, multimeric protein complex, organized in a rosette, which catalyzes the biosynthesis of cellulose for the plant cell wall.

Identifier: GO:0010330
Synonyms: CESA complex
Parent terms: is a transferase complex
Child terms with annotated genes: secondary cell wall cellulose synthase complex (2)
Aspect: cellular component
Evidence codes: IBA biological aspect of ancestor; IDA direct assay; IEA electronic annotation; IMP mutant phenotype; IPI physical interaction; NAS non-traceable author statement

Genes annotated directly (5):
- AT1G44120 (CELLULOSE SYNTHASE INTERACTIVE 2): part of, IEA; IBA
- AT1G77460 (CELLULOSE SYNTHASE INTERACTIVE 3): part of, IDA PMID:24368796; IEA; IBA
- CESA6 (cellulose synthase 6): part of, NAS PMID:16627697
- CSI1 (binding protein): part of, IMP PMID:20616083; IMP PMID:21150290; IDA PMID:22190487; IDA PMID:22751327; 2 more
- IRX3 (Cellulose synthase family protein): part of, IPI with CESA4 PMID:12538856

Further genes annotated to more specific terms (2):
TED6, TED7
